Organism: Canis lupus familiaris
Source: Gene Ontology annotations
Aspect: cellular component
Evidence codes: IEA electronic annotation

Genes annotated directly (1):
- KCNIP2: part of, IEA

GO term: Kv4.2-KChIP2 channel complex
A voltage-gated potassium channel complex that contains the Kv channel interacting protein KChIP2 associated with the channel via interaction with the Kv alpha subunit 4.2.
Identifier: GO:0071193
Parent terms: is a voltage-gated potassium channel complex
